Organism: Mus musculus
Source: Gene Ontology annotations
Aspect: molecular function
Evidence codes: IBA biological aspect of ancestor; IEA electronic annotation; ISO sequence orthology; ISS sequence or structural similarity

Genes annotated directly (2):
- Acyp2: enables, IEA; ISS; IBA; ISO
- Acyp1: enables, IEA; ISS; IBA

GO term: acylphosphatase activity
Catalysis of the reaction: an acyl phosphate + H2O = a carboxylate + phosphate.
Identifier: GO:0003998
Parent terms: is a pyrophosphatase activity
